# zim-3 (C2H2-type domain-containing protein)

Organism: Caenorhabditis elegans
Source: TransmiR v3, ChIP-seq

Level 1: binding at a predicted promoter (2):
- cel-mir-239a
- cel-mir-249
